Organism: Rattus norvegicus
Source: Rat Genome Database disease ontology annotations
Evidence codes: ISO sequence orthology; ISS sequence or structural similarity

Genes annotated directly (2):
- Npr2 (natriuretic peptide receptor 2): ISO from CTD; ISO from OMIM; ISO from ClinVar PMID:15146390; 1 more
- Ihh (Indian hedgehog signaling molecule): ISO from ClinVar PMID:25741868

Disease: acromesomelic dysplasia, Maroteaux type
An acromesomelic dysplasia that has material basis in homozygous or compound heterozygous mutation in the NPR2 gene, which encodes natriuretic peptide receptor B, on chromosome 9p13.
Identifier: DOID:0080050
Synonyms: acromesomelic dwarfism Maroteux type; acromesomelic dysplasia 1; acromesomelic dysplasia 1, Maroteaux type; AMD1; AMDM; St. Helena dysplasia
Parent terms: is a autosomal recessive disease; is a spinal disease; is a acromesomelic dysplasia
